PD168969
Homo sapiens, Probes & Drugs

Targets (4):
- FGFR1 (fibroblast growth factor receptor 1): biochemical pActivity 6.97
- FGFR2 (fibroblast growth factor receptor 2): biochemical pActivity 7.82
- FGFR3 (fibroblast growth factor receptor 3): biochemical pActivity 7.07
- FGFR4 (fibroblast growth factor receptor 4): covalent; biochemical pActivity 8.25
